Organism: Homo sapiens
Source: GenCC gene-disease validity submissions

Genes (1):
- NDUFB11 (NADH:ubiquinone oxidoreductase subunit B11): strong (x-linked, Labcorp Genetics (formerly Invitae)) PMID:25772934 PMID:25921236

Disease: linear skin defects with multiple congenital anomalies 3
Identifier: MONDO:0010494
